ZNF503 (Homo sapiens): relations recorded in curated interaction databases

ZNF503 interacts with ARID1B (IntAct/BioGRID) [PMID 30021884]; ARID5A (IntAct/BioGRID) [PMID 32296183]; ATN1 (IntAct/BioGRID) [PMID 32296183]; BAG2 (BioGRID) [PMID 33961781]; BRCA2 (BioGRID) [PMID 27433848]; BRD4 (BioGRID) [PMID 35987950]; CCNF (BioGRID) [PMID 36114006]; CCNJL (BioGRID) [PMID 26186194]; CEP170P1 (IntAct/BioGRID) [PMID 26496610]; CGRRF1 (BioGRID) [PMID 26186194]; CYP1A1 (BioGRID) [PMID 26186194]; DCAF15 (BioGRID) [PMID 26186194]; DCAF7 (IntAct/BioGRID) [PMID 27705803, 28514442, 33961781, 35016035]; DCK (BioGRID) [PMID 33961781]; DTX2 (IntAct/BioGRID) [PMID 32296183]; FEV (IntAct/BioGRID) [PMID 35140242]; FOXH1 (IntAct/BioGRID) [PMID 32296183]; FOXI1 (IntAct/BioGRID) [PMID 35140242]; FOXL1 (IntAct/BioGRID) [PMID 35140242]; FZR1 (BioGRID) [PMID 33306668]; GATA2 (IntAct/BioGRID) [PMID 35140242]; GATA3 (IntAct/BioGRID) [PMID 35140242]; GCM1 (IntAct/BioGRID) [PMID 35140242]; HOXA1 (BioGRID) [PMID 26186194]; HSPA1A (BioGRID) [PMID 33961781].
ZNF503 interacts with HSPA1B (BioGRID) [PMID 33961781]; HSPA2 (BioGRID) [PMID 33961781]; HSPA7 (BioGRID) [PMID 33961781]; HSPBP1 (IntAct/BioGRID) [PMID 28514442]; KLC1 (IntAct/BioGRID) [PMID 26496610]; KLF16 (IntAct/BioGRID) [PMID 35140242]; KRTAP19-1 (IntAct/BioGRID) [PMID 32296183]; KRTAP3-3 (IntAct/BioGRID) [PMID 32296183]; KRTAP6-2 (IntAct/BioGRID) [PMID 32296183]; MED23 (IntAct/BioGRID) [PMID 25281560]; MEPCE (BioGRID) [PMID 29845934]; NUP35 (BioGRID) [PMID 32344865]; PAX6 (IntAct/BioGRID) [PMID 35140242]; PAX7 (IntAct/BioGRID) [PMID 35140242]; PAX9 (IntAct/BioGRID) [PMID 35140242]; PRDM1 (IntAct/BioGRID) [PMID 35140242]; PROP1 (IntAct/BioGRID) [PMID 32296183]; PYM1 (BioGRID) [PMID 22863883]; SLC16A11 (IntAct) [PMID 28666119]; SOX5 (IntAct/BioGRID) [PMID 35140242]; SOX6 (IntAct/BioGRID) [PMID 35140242]; SP7 (IntAct/BioGRID) [PMID 35140242]; TBR1 (IntAct/BioGRID) [PMID 35140242]; TCEAL1 (BioGRID) [PMID 26186194]; TENT5B (IntAct/BioGRID) [PMID 32296183].
ZNF503 interacts with TLE3 (BioGRID) [PMID 37689310]; TLE5 (IntAct/BioGRID) [PMID 32296183]; TLX1 (IntAct/BioGRID) [PMID 35140242]; TLX3 (IntAct/BioGRID) [PMID 35140242]; TOP3B (BioGRID) [PMID 35748872].